Organism: Rattus norvegicus
Source: Reactome, Enrichment Map gene sets
Note: members projected from human orthologs

Genes (6):
Ccnd1, Ep300, Cbfb, Tgfb1, Runx3, Hdac4

Pathway: RUNX3 regulates p14-ARF
Identifier: R-RNO-8951936.1
